# BIOCARTA_CALCINEURIN_PATHWAY

Organism: Homo sapiens
Source: MSigDB C2, Enrichment Map gene sets

Genes (14):
- CALM1 (calmodulin 1)
- CDKN1A (cyclin dependent kinase inhibitor 1A)
- MARCKS (myristoylated alanine rich protein kinase C substrate)
- NFATC1 (nuclear factor of activated T cells 1)
- NFATC2 (nuclear factor of activated T cells 2)
- NFATC3 (nuclear factor of activated T cells 3)
- NFATC4 (nuclear factor of activated T cells 4)
- PLCG1 (phospholipase C gamma 1)
- PPP3CA (protein phosphatase 3 catalytic subunit alpha)
- PPP3CC (protein phosphatase 3 catalytic subunit gamma)
- PRKCA (protein kinase C alpha)
- PRKCB (protein kinase C beta)
- SP1 (Sp1 transcription factor)
- SP3 (Sp3 transcription factor)
